# hsa-miR-548w

Organism: Homo sapiens
Source: Harmonizome dataset TargetScan Predicted Conserved microRNA Targets
Set type: microRNA
Association: target gene-microRNA associations predicted using conserved miRNA seed sequences
Measurement: association by computational motif search

Genes (664):
CECR2 SDF4 CLIP4 NR3C2 NOTUM ZDHHC20 ANKH SETD2 MAB21L2 LACTB2 RALA ARHGAP42 HECA NFAT5 BEND7 SRI ME1 U2AF2 BTG2 DBI WDR47 MOSPD1 NTF3 UQCRB CCDC117
TOLLIP LEF1 UBE2A NCOA5 OAZ1 LRRC4B EPHA3 PPARG SON GPR155 IGSF11 ACTN4 PRRC1 ADGRB3 HMGN2 TOR1AIP1 ARID2 MAST3 NFKB1 RETREG1 ACSL6 ATXN2 TMEM135 POPDC1 STYX
BTC MAPK6 LRRTM3 SPTBN1 CELF1 MIER1 DDIT4 CSNK1E CCNT2 CCNB1 BCL2L2 RPS6KA6 ANAPC1 METAP1 RHOT1 MIDEAS RAB1A TLK2 FOXA1 ANKRD10 TCF12 RGPD4 SH3BGRL PIGX BTG3
TCEAL8 NRXN1 GCC2 RALGPS1 KLF15 TAF4 MYCN C6orf89 FCGR2B TUT7 SPOCK3 ACAP2 C8orf34 TMF1 LARP4 RGPD8 CHD9 MAML1 RHOBTB1 PREX1 RESF1 ATXN2L MKRN2 MMUT PIAS3
UBE4A NIPA2 LHX2 LRP1B DLGAP2 ZNF654 NAA15 CBX3 FAM114A1 FZD7 CNIH1 KLHL36 POLR2H CEP120 SMCHD1 GRB10 MRPS23 TCAF1 PITX2 PIAS1 HTR4 SLC6A14 GNPTAB ARMCX3 LMX1A
MKLN1 ZNF608 FAM135A PRKCI MECP2 PARP8 MBNL2 SOX5 TXLNG IRS1 LRIG1 PAIP2B PPP1R27 SOX18 GNA13 ILF3 CCNA2 RRAGD KLF9 FLT1 FAM193B TTC13 PRPF40A SEMA3C ANP32B
PTPRG AHSA2P SPAG9 THSD7A ZBTB11 ATXN7 FLRT3 NAV3 CNR1 PPP1R2 CAMSAP2 TOMM20 CAV1 SLC24A3 PXDN MEIS2 SREK1 ADARB1 OSBPL2 UGDH IVNS1ABP XPNPEP3 RIMS1 FAM133A ZDHHC21
ASXL2 HMBOX1 EP300 HIVEP2 CDH17 ELL2 CYP3A4 S1PR1 SRSF3 NEGR1 LYSMD4 RGS7BP CDC42BPB FLYWCH2 ZCCHC10 ABHD2 DSTN ZNF395 DMC1 PIGW ASCL1 SAMTOR MAGT1 KHSRP ADAMTS17
ADK TRPC1 CHTOP NEDD4L DIS3 TOP2A TCF24 MTF1 TRA2B SLC30A5 ZCCHC8 JAZF1 GABPA BOD1L1 CRACD SECISBP2L SEC61A2 CCP110 SFMBT2 BMI1 COMMD3-BMI1 ETF1 U2SURP DLG5 JARID2
TXNDC15 ELOA SESTD1 IGSF3 REV3L ARL6IP6 ZFTA PROM1 TMED7 PPP5C TNKS2 RYR3 KRIT1 RMND5A PRDM1 GTF2E2 BAZ2B PAPOLG MAFB ZNF503 YME1L1 BRD1 GPD2 SH2D1A CEP350
MATR3 WASF2 UBQLN2 INTS6 NUDT21 KITLG PLEKHA8 PRKAA1 MCC TIFAB HOXB8 VPS26A INSM1 PROSER1 HNRNPDL SERINC5 DOCK2 ADAMTS9 TFAP2A NLK EGR1 BRD3 FMNL2 ZFYVE26 PPP3R1
DUSP7 LRP2 CHD5 DVL3 FAXC SLC1A3 RASSF8 TTC39C TIMM17A PPP4R4 OSR1 PRNP RGMB GRIP1 FAM13B CEP19 ZCCHC14 IL7 EEA1 CISD2 FGF5 PGCKA1 SMOC2 FLVCR2 SUPT7L
RAB6B LY75 CD81 NEFM SOX14 UBE2K PRKAG2 LSAMP NOL4 HLTF KCMF1 RAB2A CLEC4D MAPRE1 IPO11 PDCD6 ADAMTS1 HOXB3 PEX11B TM9SF3 DIP2B TADA1 ZC3H6 CPSF6 BRWD1
CDS1 MEX3D HYCC1 RHOBTB3 CCNG2 IPMK PEX3 UBE2D2 SEL1L3 ARCN1 SMAD1 ACSL3 CDIN1 TMEM255A IL11 PSMG1 SIX4 CLCA2 PTGFRN GLYATL3 N4BP2 DDX5 RFC5 NOVA1 C6orf120
METTL8 CHURC1 RIC1 GATAD1 FZD3 STAT3 PLPP5 TMX3 USP25 RAB11A CELF5 CNTLN AUTS2 SERBP1 MBNL1 KCNJ3 SLC7A8 SP3 VDR FAT4 LRRC56 EPDR1 MPRIP CADM1 MBLAC2
CTDSPL2 ZSWIM6 NFYB ANGEL2 TNS1 OTUD6B PRELID3B BCL2L13 RHOQ RAI14 MAML3 CSNK1D TNFRSF19 KAT6A ARHGEF3 PPHLN1 FOXG1 MATN1 LRRC8D HDAC4 ZIC1 REEP5 TNRC6C CAB39 CDK6
ATG13 NDC1 PPM1L ZFPM2 SERTAD4 MGAT4B FAM76B KLHDC10 NAP1L1 ATAD2 OSBPL11 RPGRIP1L GK CCDC89 BTF3L4 MKX MBD2 ZNF200 GAS7 NOTCH2 PLCXD3 BAX IGF2BP3 XIAP RAB7A
NACC2 CLCN5 CACNA2D3 ZEB2 MAP2K4 LCP1 PHTF2 ZBTB44 CCNY STT3A GJC1 NUP50 SPCS2 ETV1 TAOK3 ZMIZ1 CTCFL KCNG3 TMCC3 DCUN1D3 BICRAL DIAPH2 SIK1 SIPA1L2 HEATR1
CELF3 PCLO ANAPC16 PKD2 GSE1 ALS2 ZNF148 PDE4D GULP1 KDM5A PPP2R5E DLG3 ZFR FLRT2 PAXBP1 MTPN TBC1D12 OTX2 HNRNPA2B1 RFXAP MIMS1 IRF1 ZNF322 ENPEP PLAT
TFDP2 RIC8B GOLGA3 C9orf40 EIF4H SELENOT PTP4A1 HOMER1 PPP2CA MTDH ZFHX3 EIF2S2 MTMR6 PPARGC1B KMT2C CRPPA FIGN ANKIB1 EXOC5 SOX11 ACVR2A SCN1A HNRNPA3 STX7 BLOC1S2
WIPF1 ANKRD17 KCNQ5 KLF3 CAPN7 MYO10 NHLH2 PHF21A LIMS1 CLCN4 YIPF5 CD274 CREBZF THRAP3 DOT1L TENM1 TGFB2 CUX1 L3MBTL4 IKZF1 TRAK2 DUSP9 DPH6 SCD5 KPNA4
PRDM10 BCLAF3 ZFAND5 C2CD2 C4orf46 ZNF518B CD44 TMTC1 TRAM2 IPO5 SLC31A1 FRS2 ARHGAP26 BCL9 STAG2 PTCD3 SLC7A11 SYNCRIP ONECUT2 PTCH1 MTCL2 ALG9 ZMYND11 MAST4 MIER3
INTS2 G6PC1 ARHGEF6 TSHZ2 TNKS SCN3A SHISA2 KCNN3 FRMPD4 PHLDA1 CHD7 DSC3 BRWD3 PHIP LPP GNAI3 USP46 ELAVL1 ANKRD22 ATP6V0A2 LPIN1 GDNF SETD1B PTPRJ SRCIN1
GOPC RAB8B RSBN1 FBXO32 IKZF2 MYT1L TOR1AIP2 MAP4K4 TNRC6B PARM1 CSNK1G1 MTPAP FAM53B ZBTB39 PBX2 SLC25A30 SLC23A2 DYNC1LI2 ZBTB34 SYT4 ITIH5 UBASH3B DCTN5 PCGF3 ZBTB21
ATXN7L1 TNPO1 GPCPD1 FAM168B SLC5A3 DCUN1D5 MTMR3 ULK2 MYO5A MAF GATAD2B NCOA1 MAFG RUNX1T1 HBEGF MCTP2 CACUL1 QKI FNDC3B DENND1B ABCA5 E2F3 IL6ST ING5 MGAT4A
LIFR C11orf87 CPLX2 DOCK3 THRB ACVR2B SREK1IP1 BCL11B ZNF831 CAPRIN1 AP1S3 KPNA1 TCF4 VAPA DCP1A IGF1 RORA PRTG DNAJC3 CCDC71L TEAD1 CCDC50 NUS1 STRN GLIPR1
KLHL3 SMAD4 PCNX1 PURB DDHD1 ARK2N SHANK2 LCOR PDE5A C1orf21 HS2ST1 USP37 MED1 NFIA

Link: http://www.targetscan.org/cgi-bin/targetscan/vert_70/targetscan.cgi?mirg=hsa-miR-548w
